Organism: Rattus norvegicus
Source: miEAA, miRWalk GO mature

microRNAs (1):
- rno-miR-29b-3p

microRNA set: GO0048593 camera type eye morphogenesis
